Charcot-Marie-Tooth disease axonal type 2N
Homo sapiens, Rat Genome Database disease ontology annotations

A Charcot-Marie-Tooth disease type 2 that has material basis in heterozygous mutation in the AARS gene on chromosome 16q21.

Identifier: DOID:0110177
Synonyms: autosomal dominant Charcot-Marie-Tooth disease type 2N; axonal Charcot-Marie-Tooth disease, autosomal dominant, type 2N; axonal Charcot-Marie-Tooth neuropathy, type 2N; CMT2N
Parent terms: is a Charcot-Marie-Tooth disease type 2; is a autosomal dominant disease
Evidence codes: EXP inferred from experiment; IAGP association of genotype and phenotype

Genes annotated directly (1):
- AARS1 (alanyl-tRNA synthetase 1): EXP from CTD; IAGP from ClinVar; IAGP from OMIM; 7 more
